GO term: microtubule minus-end
Species: Gallus gallus
Database: Gene Ontology annotations
Description: The end of a microtubule that does not preferentially grow (polymerize).
Identifier: GO:0036449
Synonyms: microtubule minus end
Parent terms: is a microtubule end
Aspect: cellular component
Evidence codes: IBA biological aspect of ancestor; IEA electronic annotation

Genes annotated directly (5):
- ABRAXAS2 (abraxas 2, BRISC complex subunit): colocalizes with, IEA
- NUMA1 (nuclear mitotic apparatus protein 1): located in, IEA
- ASPM (abnormal spindle microtubule assembly): located in, IEA
- CAMSAP2 (calmodulin regulated spectrin associated protein family member 2): colocalizes with, IBA; IEA | located in, IEA
- CAMSAP1 (calmodulin regulated spectrin associated protein 1): colocalizes with, IBA; IEA
